MLL1 complex
Macaca mulatta, Gene Ontology annotations

A protein complex that can methylate lysine-4 of histone H3. MLL1/MLL is the catalytic methyltransferase subunit, and the complex also contains the core components ASH2L, HCFC1/HCF1 WDR5 and RBBP5.

Identifier: GO:0071339
Parent terms: is a MLL1/2 complex
Aspect: cellular component
Evidence codes: IBA biological aspect of ancestor; IEA electronic annotation; ISS sequence or structural similarity

Genes annotated directly (6):
- PELP1 (proline, glutamate and leucine rich protein 1): part of, IEA; ISS
- CHD8 (chromodomain helicase DNA binding protein 8): part of, IEA; IBA
- MGA (MAX dimerization protein MGA): part of, IBA; IEA
- TEX10 (testis expressed 10): part of, IBA; IEA
- PHF20 (PHD finger protein 20): part of, IBA; IEA
- BACC1 (BPTF associated chromatin complex component 1): part of, IBA

Genes annotated directly: part of, IEA (24):
SENP3, WDR5, RUVBL1, TAF7, RBBP5, KANSL1, MAX, MCRS1, DPY30, TAF6, RNF2, ASH2L, KAT8, PRPF31, INO80C, MEN1, E2F6, KMT2A, LAS1L, HCFC1, RUVBL2, TAF4, HCFC2, TAF1
